plastid inner membrane organization
Arabidopsis thaliana, Gene Ontology annotations

A process that is carried out at the cellular level which results in the assembly, arrangement of constituent parts, or disassembly of the inner membrane of a plastid.

Identifier: GO:0009667
Synonyms: plastid inner membrane organisation
Parent terms: is a plastid membrane organization
Aspect: biological process
Evidence codes: IDA direct assay; IMP mutant phenotype

Genes annotated directly (2):
- AT1G27695 (glycine-rich protein): acts upstream of or within, IMP PMID:33884686
- COR15A (cold-regulated 15a): involved in, IDA PMID:9826741
